SIX6 (SIX homeobox 6)
Homo sapiens, ChEA3 tissue library, heart

Content: genes co-expressed with the factor in samples of this tissue

Co-expressed genes (300):
TRBV6-6, SPMIP10, CH17-248H7.3, TRBV6-5, RP1-56K13.6, CTB-31N19.2, KRTAP13-4, KIR2DS1, MTCO3P5, RP4-560B9.5, TRIM51BP, ELOBP3, AC007274.5, RP11-444C12.1, OR7C1, RP11-616M22.10, RBM22P1, BRWD1P3, RP11-77P16.3, RP11-430G17.1, RP11-1042B17.2, RPS27P1, BARHL2, ODF4, RP4-659I19.1,
FLT1P1, H2AB2, MRPS21P7, RP11-136I13.1, PCNAP1, CYP4F32P, RP11-241F15.5, MRPS15P1, FMR1NB, HSPA8P6, DPPA3P2, AC096664.2, CDY3P, TSPY4, RP11-1042B17.4, RP11-33I11.3, AC017028.1, PA2G4P3, GSTO3P, RP11-803A13.1, RNF6P1, GS1-410F4.5, FGF6, RPL39P28, RP11-161H23.8,
AL357140.1, EIF1P5, RPSAP27, MYF5, SLAMF6P1, RP11-419N10.5, ADIG, OR52B3P, SALL4P7, AC004911.2, AP002414.1, FABP5P12, RFPL4AP3, TRAV26-1, RPL17P40, GRAMD4P4, AP002530.2, VIM2P, AC079780.3, MYO5BP1, RP11-341D18.5, SLC25A5P3, RP1-28C20.1, DDX11L8, RPL23AP15,
OR6W1P, BCL9P1, RP11-369K17.2, MTCO2P20, HMGB1P46, HTR3D, RP11-1042B17.1, RP11-467I20.4, SHROOM2P1, RP11-440J4.2, RP11-613M5.1, AKR1B1P1, TRAV13-2, RP11-666O2.5, SOX1, MTCO1P39, RP11-468H14.1, DRGX, FEZF1, ACTR3BP2, BP-2168N6.1, RP11-544A12.5, RP11-486O13.3, RP11-228G3.1, SPA17P1,
RP11-511B23.4, OR5BJ1P, RP3-334F4.2, AC002984.2, RP11-350O14.18, AC073072.6, TRAV12-2, AC109344.1, RP11-1212A22.8, KRT72, RP11-1113L8.2, STH, DUSP29, AC072052.7, AC000081.2, RP11-46I8.4, TGM7, GAB4, RP11-259P15.4, ZFAND6P1, SH2D1B, RP11-50B3.1, KRT18P62, AC004062.2, HIRAP1,
PHB1P20, BPIFB5P, RP11-528A10.2, EEF1E1P1, OR51C4P, OR1L1, VN1R21P, RP11-600G3.1, LBX1, RP4-581O6.1, AMZ2P2, OR5AZ1P, LRRC30, CCNB1IP1P1, RP1-273P12.1, PRAMEF20, HPRT1P1, OR4F16, OR4F29, RP5-1173P7.1, RP11-794P6.2, SNX18P13, CTC-224D3.1, RP11-107K17.2, MTND4LP31,
THAP12P2, CLNS1AP1, TNNT3, AC117947.1, OR6V1, MTND4P11, CACNG1, ITIH6, KRT17P4, AC013439.4, RP11-123C5.5, IGHVII-31-1, CLCN1, GK2, MYF6, HTR3E, FLYWCH1P1, PPDPFL, SUMO2P14, AMPD1, OR1Q1, TNNI2, PRKAG3, CTD-2547E10.5, MYH1,
MYL1, CACNA1S, MYL11, IGFN1, MYH2, MYBPC2, TNNC2, MYBPC1, TMOD4, ART1, TP63, SMTNL1, PPP1R27, MYLK2, NEB, SEPTIN2P1, ATP2A1, RP11-66C24.1, RPS4XP9, SNRPGP1, AC004069.1, RPS3P1, CTD-2007F2.1, FAUP2, RP11-480O10.2,
SPATA31A5, RYR1, NDUFB4P2, CH17-212P11.6, GS1-388B5.6, ELOCP32, UBA52P9, NRBF2P2, NR1H5P, ELOCP23, CTBP2P1, TRBV24OR9-2, ARX, WDR82P2, LL22NC03-88E1.17, RP11-103C3.2, IGHV3OR16-13, OR7E130P, RP11-291L19.1, AC006130.4, RP11-460N20.3, IGHVII-74-1, RP11-346J10.3, AGBL1, GS1-388B5.2,
HOXA10-HOXA9, RP11-166J5.1, ACNATP, RP11-696N14.3, RTP2, AP001331.1, RP11-756P10.7, VDAC2P3, RP3-406C18.2, RP11-852E15.1, HTR3C, RP11-467D10.2, SIRPG, CTD-2119L1.1, AC007908.1, RP11-390F4.2, AWAT1, CH507-236L23.5, RP1-20N2.7, RP6-60B16.1, RP4-808O4.2, RP11-310A13.2, DDX3P2, KERA, ARPP21,
RP11-14J16.1, AC007389.2, RP11-390M11.1, HNRNPA1P17, IGLV8OR8-1, PFKFB1, ATP2B2, CYP4A43P, RP11-1394O16.1, RP3-339A18.3, RP11-713P14.1, STAC3, FAM166AP4, RP11-54P19.1, RP11-811O14.1, AC007064.25, RP11-639F1.3, GARIN6, UCP3, RP11-428I12.1, CTAG1A, RP11-273P3.1, RP11-38O14.5, NDUFA5P9, AC005102.1,
SCN4A, RP11-377K22.2, WDR64, CIMIP2B, RPL17P3, RP11-1223D19.6, CTD-2555K7.3, KRT16P4, SIX1, MYOZ1, LRRC3B, NOS1, HMGN1P30, RP11-857B24.3, IL17C, GS1-388B5.3, RP11-927P21.11, RCC2P7, RP11-263F14.3, UBBP5, AL022345.11, NEK4P2, MIX23P1, KLHL40, CTB-23I7.1
